migrasome
Gallus gallus, Gene Ontology annotations

A vesicular organelle that forms on retraction fibers behind migrating cells and mediates the release of cytoplasmic contents during cell migration.

Identifier: GO:0140494
Parent terms: is a intracellular membrane-bounded organelle
Aspect: cellular component
Evidence codes: IBA biological aspect of ancestor; IEA electronic annotation

Genes annotated directly (4):
- EPCIP (exosomal polycystin 1 interacting protein): is active in, IBA | located in, IEA
- HSPD1 (heat shock protein family D (Hsp60) member 1): located in, IEA
- PKD1 (polycystin 1, transient receptor potential channel interacting): located in, IEA
- TOMM20 (translocase of outer mitochondrial membrane 20): located in, IEA
